PMC10076948-noac212 Suppl Supplementary material.docx-0-ABL1 ABL1
Homo sapiens, Enrichr library Rummagene kinases

Study: PMC10076948
Set type: gene sets mined from supplementary tables of open-access papers
Resource: https://rummagene.com/

Genes (24):
- AKT1 (AKT serine/threonine kinase 1)
- AKT3 (AKT serine/threonine kinase 3)
- ALK (ALK receptor tyrosine kinase)
- APC (APC regulator of Wnt signaling pathway)
- ARID1A (AT-rich interaction domain 1A)
- ARID1B (AT-rich interaction domain 1B)
- ARID2 (AT-rich interaction domain 2)
- ATM (ATM serine/threonine kinase)
- BAP1 (BRCA1 associated deubiquitinase 1)
- BRAF (B-Raf proto-oncogene, serine/threonine kinase)
- BRCA1 (BRCA1 DNA repair associated)
- BRCA2 (BRCA2 DNA repair associated)
- CASP8 (caspase 8)
- CCND1 (cyclin D1)
- CCND2 (cyclin D2)
- CDK4 (cyclin dependent kinase 4)
- CDK6 (cyclin dependent kinase 6)
- CDKN2A (cyclin dependent kinase inhibitor 2A)
- CDKN2B (cyclin dependent kinase inhibitor 2B)
- CTNNB1 (catenin beta 1)
- CXCR4 (C-X-C motif chemokine receptor 4)
- DCC (DCC netrin 1 receptor)
- DDX3X (DEAD-box helicase 3 X-linked)
- EGFR (epidermal growth factor receptor)
